microRNA set: NONMMUG014626
Species: Mus musculus
Database: miEAA, NPInter mature

microRNAs (11):
- mmu-miR-6353
- mmu-miR-195a-5p
- mmu-miR-6342
- mmu-miR-1907
- mmu-miR-497a-5p
- mmu-miR-503-5p
- mmu-miR-16-5p
- mmu-miR-15b-5p
- mmu-miR-322-5p
- mmu-miR-15a-5p
- mmu-miR-6419
